Drugs and their targets in the Therapeutic Target Database (DSigDB)
Organism: Homo sapiens

CHEMBL171331: inhibitor of SLC52A2
acerogenin A: inhibitor of SLC5A1
CHEMBL486028: inhibitor of SLC5A1
QNEQCPQVSac: inhibitor of SLC5A1
CHEMBL485831: inhibitor of SLC5A1
CHEMBL521026: inhibitor of SLC5A1
CHEMBL592603: inhibitor of SLC5A1, SLC5A2
NSC668937: inhibitor of SLC5A1, SLC5A2
Alstiphyllanine F: inhibitor of SLC5A1, SLC5A2
LX-4211: drug s of SLC5A1, SLC5A2
Alstiphyllanine E: inhibitor of SLC5A1, SLC5A2
acerogenin B: inhibitor of SLC5A1, SLC5A2
CHEMBL592589: inhibitor of SLC5A1, SLC5A2
CHEMBL565784: inhibitor of SLC5A1, SLC5A2
Alstiphyllanine D: inhibitor of SLC5A1, SLC5A2
Phlorizin: inhibitor of SLC5A1, SLC5A2
(-)-Maackiain: inhibitor of SLC5A2
remogliflozin: inhibitor of SLC5A2
formononetin: inhibitor of SLC5A2
UNII-M6N3GK48A4: drug s of SLC5A2
Dapagliflozin: drug s of SLC5A2; blocker of SLC5A2
remogliflozin etabonate: drug s of SLC5A2; blocker of SLC5A2
SERGLIFLOZIN A: inhibitor of SLC5A2
PF-04971729: drug s of SLC5A2
Empagliflozin: drug s of SLC5A2
acerogenin C: inhibitor of SLC5A2
Canagliflozin: drug s of SLC5A2; blocker of SLC5A2
(S)-(+)-Nipecotic acid: inhibitor of SLC6A1
(R)-(-)-Nipecotic acid: inhibitor of SLC6A1
2,4-Diaminobutanoic acid: inhibitor of SLC6A1
CHEMBL277372: inhibitor of SLC6A1
nipecotic acid: inhibitor of SLC6A1, ABAT, ADORA3
CHEMBL486043: inhibitor of SLC6A2
CHEMBL574347: inhibitor of SLC6A2
p-Methylthioamphetamine: inhibitor of SLC6A2
CHEMBL573973: inhibitor of SLC6A2
CHEMBL589250: inhibitor of SLC6A2
OXAPROTILINE: blocker of SLC6A2
CHEMBL574231: inhibitor of SLC6A2
CHEMBL32958: inhibitor of SLC6A2
